# protein retention in Golgi apparatus

Organism: Aspergillus nidulans FGSC A4
Source: Gene Ontology annotations
Aspect: biological process
Evidence codes: IEA electronic annotation

The retention of proteins within the Golgi apparatus. Golgi-localized carbohydrate-modifying enzymes have a short N-terminal domain that faces the cytosol, a single transmembrane alpha helix, and a large C-terminal domain that faces the Golgi lumen and that contains the catalytic site. How the membrane-spanning alpha helix in a Golgi enzyme causes its localization and prevents its movement to the plasma membrane is not known.

Genes annotated directly: involved in, IEA (4):
- ANIA_03061 (AAA family ATPase VPS4)
- ANIA_03642 (retromer subunit PEP8)
- ANIA_05788 (uncharacterized protein)
- ANIA_06898 (ESCRT-III subunit protein DID4)

Identifier: GO:0045053
Synonyms: protein-Golgi retention; retention of protein in Golgi
Parent terms: is a maintenance of protein location in cell; part of protein localization to Golgi apparatus
